deactivation of mitotic spindle assembly checkpoint (GO:1902426)
Homo sapiens, miEAA, GO Annotations indirect mature

microRNAs (53):
hsa-miR-1228-3p, hsa-miR-1271-3p, hsa-miR-1343-3p, hsa-miR-151a-5p, hsa-miR-181a-5p, hsa-miR-181c-5p, hsa-miR-186-5p, hsa-miR-193a-3p, hsa-miR-193b-3p, hsa-miR-1976, hsa-miR-20a-5p, hsa-miR-2110, hsa-miR-23a-5p, hsa-miR-23b-3p, hsa-miR-23b-5p, hsa-miR-2681-3p, hsa-miR-3153, hsa-miR-325, hsa-miR-377-3p, hsa-miR-3926, hsa-miR-4271, hsa-miR-4279, hsa-miR-4476, hsa-miR-4493, hsa-miR-4667-5p,
hsa-miR-4700-5p, hsa-miR-4722-3p, hsa-miR-4725-3p, hsa-miR-4731-5p, hsa-miR-4753-5p, hsa-miR-520g-3p, hsa-miR-520h, hsa-miR-550a-3-5p, hsa-miR-550a-5p, hsa-miR-550b-2-5p, hsa-miR-615-3p, hsa-miR-660-3p, hsa-miR-6727-3p, hsa-miR-6733-5p, hsa-miR-6739-5p, hsa-miR-6742-3p, hsa-miR-6747-3p, hsa-miR-6778-3p, hsa-miR-6780b-5p, hsa-miR-6783-3p, hsa-miR-6791-3p, hsa-miR-6829-3p, hsa-miR-6836-3p, hsa-miR-6852-5p, hsa-miR-6876-5p,
hsa-miR-8089, hsa-miR-939-3p, hsa-miR-96-3p
